Organism: Canis lupus familiaris
Source: Gene Ontology annotations
Aspect: molecular function
Evidence codes: IBA biological aspect of ancestor; IEA electronic annotation

Genes annotated directly (4):
- NAA15 (N-alpha-acetyltransferase 15, NatA auxiliary subunit): enables, IBA
- BRPF1 (bromodomain and PHD finger containing 1): enables, IEA
- NUPR1 (nuclear protein 1, transcriptional regulator): enables, IEA
- FNTB (farnesyltransferase, CAAX box, beta): enables, IEA

GO term: acetyltransferase activator activity
Binds to and increases the activity of an acetyltransferase, an enzyme which catalyzes the transfer of an acetyl group to an acceptor molecule.
Identifier: GO:0010698
Synonyms: acetyltransferase stimulator activity
Parent terms: is a enzyme activator activity
